Organism: Mus musculus
Source: TransmiR v3, ChIP-seq

Level 1: binding at a predicted promoter (84):
mmu-mir-6546 mmu-mir-7086 mmu-mir-7009 mmu-mir-6376 mmu-mir-8102 mmu-mir-8120 mmu-mir-12197 mmu-mir-7681 mmu-mir-3473d mmu-mir-7011 mmu-mir-6957 mmu-mir-1948 mmu-mir-12198 mmu-mir-8107 mmu-mir-3097 mmu-mir-1936 mmu-mir-3086 mmu-mir-1927 mmu-mir-6963 mmu-mir-7012 mmu-mir-374c mmu-mir-12201 mmu-mir-6981 mmu-mir-21c mmu-mir-698
mmu-mir-7062 mmu-mir-187 mmu-mir-7687 mmu-mir-12196 mmu-mir-5136 mmu-mir-3547 mmu-mir-6896 mmu-mir-3083b mmu-mir-7031 mmu-mir-6954 mmu-mir-101c mmu-mir-8111 mmu-mir-5135 mmu-mir-5129 mmu-mir-103-1 mmu-mir-1967 mmu-mir-7087 mmu-mir-874 mmu-mir-6980 mmu-mir-5119 mmu-mir-5104b mmu-mir-8108 mmu-mir-26b mmu-mir-6978 mmu-mir-3473e
mmu-mir-207 mmu-mir-6921 mmu-mir-150 mmu-mir-151 mmu-mir-6959 mmu-mir-1963 mmu-mir-101a mmu-mir-3084-1 mmu-mir-7659 mmu-mir-22 mmu-mir-6398 mmu-mir-6391 mmu-mir-6374 mmu-mir-350 mmu-mir-103-2 mmu-mir-6928 mmu-mir-6987 mmu-mir-9b-2 mmu-mir-6386 mmu-mir-6974 mmu-mir-12188 mmu-mir-6922 mmu-mir-6930 mmu-mir-7651 mmu-mir-7077
mmu-mir-6927 mmu-mir-155 mmu-mir-7059 mmu-mir-682 mmu-mir-8100 mmu-mir-7653 mmu-mir-5106 mmu-mir-7001 mmu-mir-7078

Level 2: binding at a promoter supported by high-throughput data (22):
mmu-mir-146a mmu-mir-1893 mmu-mir-1903 mmu-mir-1938 mmu-mir-1943 mmu-mir-1964 mmu-mir-21a mmu-mir-223 mmu-mir-3066 mmu-mir-3068 mmu-mir-342 mmu-mir-3473g mmu-mir-3474 mmu-mir-5107 mmu-mir-5124a mmu-mir-5619 mmu-mir-664 mmu-mir-6900 mmu-mir-6942 mmu-mir-7017 mmu-mir-702 mmu-mir-7649

Transcription factor: Irf5 (interferon regulatory factor 5)
